# hemochromatosis

Organism: Homo sapiens
Source: Alliance of Genome Resources disease annotations
Evidence codes: IAGP association of genotype and phenotype; IEA electronic annotation

A metal metabolism disorder characterized by the accumulation of iron in various organs of the body.

Associated genes (9):
- ALAD (aminolevulinate dehydratase): implicated via orthology, IEA based on Alad (Rno)
- HFE (homeostatic iron regulator): implicated, IAGP PMID:12850493; IAGP PMID:30651232; IAGP PMID:8696333; 1 more
- HMOX1 (heme oxygenase 1): implicated via orthology, IEA based on Hmox1 (Mmu)
- HAMP (hepcidin antimicrobial peptide): implicated, IAGP PMID:12469120
- ALAS2 (5'-aminolevulinate synthase 2): implicated, IAGP PMID:16446107
- HJV (hemojuvelin BMP co-receptor): implicated, IAGP PMID:14647275
- TFR2 (transferrin receptor 2): implicated, IAGP PMID:10802645
- B2M (beta-2-microglobulin): implicated via orthology, IEA based on B2m (Mmu)
- TNF (tumor necrosis factor): implicated, IAGP PMID:16793930; IAGP PMID:11389006

Further genes annotated to more specific terms (3):
- BMP2 (bone morphogenetic protein 2)
- FTH1 (ferritin heavy chain 1)
- SLC40A1 (solute carrier family 40 member 1)

Identifier: DOID:2352
Synonyms: bronzed cirrhosis; bronze diabetes; Familial Hemochromatoses; Familial Hemochromatosis; Genetic Hemochromatoses; Genetic Hemochromatosis
Parent terms: is a metal metabolism disorder; is a Iron Overload
Child terms with annotated genes: hemochromatosis type 4 (1); hemochromatosis type 1 (2); hemochromatosis type 3 (1); hemochromatosis type 5 (1); hemochromatosis type 2 (2)
